Structure: ABplpaapp
Species: Caenorhabditis elegans
Database: WormBase anatomy annotations
Description: embryonic cell
Identifier: WBbt:0006421
Parent terms: is a embryonic cell

Genes expressed here (6):
- egl-18 (Putative transcription factor egl-18): WBPaper00004833
- elt-6 (Transcription factor elt-6): WBPaper00040986; WBPaper00004833
- hcp-3 (Histone H3-like centromeric protein hcp-3): uncertain, WBPaper00005281
- hlh-2 (Helix-loop-helix protein hlh-2): WBPaper00002826
- pes-1 (Forkhead box protein pes-1): WBPaper00001926
- ten-1 (EGF-like domain-containing protein;Teneurin-1;Tox-GHH domain-containing protein): WBPaper00025239

Genes expressed here: WBPaper00040986 (26):
dhhc-10 cdc-5L ceh-43 lsy-27 ceh-36 ceh-41 egl-27 ceh-21 R144.3 sup-37 F21D5.9 swsn-7 attf-4 hmg-1.2 fkh-4 saeg-2 lin-26 T22C8.3 F16B12.6 irx-1 dpl-1 sma-9 cnd-1 madf-10 pha-4
myrf-2
